# Positive Regulation of Smooth Muscle Cell Differentiation (GO:0051152)

Organism: Homo sapiens
Source: Enrichr library GO Biological Process 2026
Set type: genes annotated to a Gene Ontology biological process
Resource: http://www.geneontology.org/

Genes (9):
- ENG (endoglin)
- KIT (KIT proto-oncogene, receptor tyrosine kinase)
- MYOCD (myocardin)
- NOTCH1 (notch receptor 1)
- NOTCH2 (notch receptor 2)
- NOTCH4 (notch receptor 4)
- OLFM2 (olfactomedin 2)
- SHH (sonic hedgehog signaling molecule)
- SOD2 (superoxide dismutase 2)
